Organism: Homo sapiens
Source: Harmonizome dataset GO Molecular Function Annotations 2025
Set type: molecular function
Association: gene-molecular function associations from curated gene annotations
Measurement: association by literature curation

Genes (13):
- CRPPA (CDP-L-ribitol pyrophosphorylase A)
- MOCS3 (molybdenum cofactor synthesis 3)
- NUDT5 (nudix hydrolase 5)
- PAPSS1 (3'-phosphoadenosine 5'-phosphosulfate synthase 1)
- PAPSS2 (3'-phosphoadenosine 5'-phosphosulfate synthase 2)
- PNPT1 (polyribonucleotide nucleotidyltransferase 1)
- REV1 (REV1 DNA directed polymerase)
- TENT4A (terminal nucleotidyltransferase 4A)
- TENT4B (terminal nucleotidyltransferase 4B)
- TERT (telomerase reverse transcriptase)
- THG1L (tRNA-histidine guanylyltransferase 1 like)
- TUT7 (terminal uridylyl transferase 7)
- YRDC (yrdC N6-threonylcarbamoyltransferase domain containing)

Set: nucleotidyltransferase activity
Catalysis of the transfer of a nucleotidyl group to a reactant. (Gene Ontology, GO_0016779)
Link: http://amigo.geneontology.org/amigo/term/GO:0016779
